# Roberts-SC phocomelia syndrome

Organism: Homo sapiens
Source: DisGeNET, all sources
Class: Disease or Syndrome

Score 0.3 or more (1):
- ESCO2 (establishment of sister chromatid cohesion N-acetyltransferase 2)

Score below 0.1, mostly text-mined (10):
- SMC3 (structural maintenance of chromosomes 3)
- DDX11 (DEAD/H-box helicase 11)
- MELTF (melanotransferrin)
- MT1L (metallothionein 1L (pseudogene))
- RORC (RAR related orphan receptor C)
- ZW10 (zw10 kinetochore protein)
- NIPBL (NIPBL cohesin loading factor)
- SS18L1 (SS18L1 subunit of BAF chromatin remodeling complex)
- FTMT (ferritin mitochondrial)
- ESCO1 (establishment of sister chromatid cohesion N-acetyltransferase 1)

UMLS: C0392475
